# tumorcell

Organism: Homo sapiens
Source: Harmonizome dataset GeneRIF Biological Term Annotations
Set type: biological term
Association: gene-biological term associations from literature-supported statements describing functions of genes
Measurement: association by literature curation

Genes (13):
- AKT1 (AKT serine/threonine kinase 1)
- CDKN1B (cyclin dependent kinase inhibitor 1B)
- DDX17 (DEAD-box helicase 17)
- DDX5 (DEAD-box helicase 5)
- ICAM1 (intercellular adhesion molecule 1)
- ITGA9 (integrin subunit alpha 9)
- ITGB1 (integrin subunit beta 1)
- LCN2 (lipocalin 2)
- NCAM1 (neural cell adhesion molecule 1)
- NRIP1 (nuclear receptor interacting protein 1)
- TNC (tenascin C)
- TNF (tumor necrosis factor)
- TP63 (tumor protein p63)
